Gene set: SNAI3 human tf ARCHS4 coexpression
Species: Homo sapiens
Database: Enrichr library ARCHS4 TFs Coexp
Set type: genes whose expression correlates most with the named gene across public RNA-seq samples
Resource: http://amp.pharm.mssm.edu/archs4

Genes (299):
ABCA7, ABCD1, ABTB1, AC018755.18, ACP5, ADAM8, ADCY7, ADGRE3, ADGRE5, ADGRG3, AKNA, ALOX5, ANXA11, AOAH, AP5B1, APBB1IP, AQP9, ARAP1, ARHGAP25, ARHGAP27, ARHGAP30, ARHGAP4, ARHGAP45, ARHGAP9, ARHGEF1,
ARRB2, ATG16L2, BCL6, C19orf38, C5AR1, CALHM2, CCDC69, CCDC88B, CCR1, CCR3, CD14, CD1D, CD300LB, CD4, CD53, CD68, CDC42SE1, CEACAM3, CEACAM4, CEBPB, CFP, CHST15, CLEC7A, CMKLR1, CORO1A,
CORO7, COTL1, CPPED1, CSF1R, CSF2RB, CSF3R, CSK, CTDSP1, CTSS, CTSZ, CXCR1, CXCR2, CYBA, CYBC1, CYTH1, CYTH4, DEF6, DENND1C, DENND4B, DHX34, DNASE1L1, DOK2, DOK3, DPEP2, DYSF,
EFHD2, EHBP1L1, EMILIN2, EVI2B, FAM157A, FAM53B, FAM78A, FCER1G, FCGR3A, FCGR3B, FCGRT, FERMT3, FFAR2, FGD3, FGR, FHOD1, FKBP8, FLOT2, FMNL1, FOXO4, FPR1, FPR2, FPR3, FRAT1, FRAT2,
GIMAP1-GIMAP5, GLT1D1, GMIP, GNAI2, GPSM3, GRB2, GRK2, GRK6, GRN, HCK, HCLS1, HK3, HLA-A, HLA-B, HLA-C, HLA-E, HRH2, ICAM3, IFI30, IFITM2, IGSF6, IL17RA, IL6R, IMPDH1, ITGAM,
ITGAX, ITGB2, JAML, KCNAB2, KCNK13, KCNQ1, KLF2, LAPTM5, LCP1, LFNG, LGALS9, LILRA1, LILRA2, LILRA6, LILRB2, LILRB3, LIMD2, LITAF, LLNLF-173C4.2, LRCH4, LRP10, LRRC25, LSP1, LST1, LYN,
MAN2B1, MAP3K11, MAP3K3, MBOAT7, MED25, MGAT1, MMP25, MNDA, MOB3A, MPEG1, MSRB1, MYD88, MYO1F, MYO9B, NADK, NBEAL2, NCF1, NCF1B, NCF1C, NCF2, NCF4, NCKAP1L, NFAM1, NINJ1, NLRC4,
NOD2, NPL, NRROS, OAZ1, OR52K3P, OSCAR, OXER1, P2RY13, PARVG, PHOSPHO1, PIK3CD, PIK3R5, PILRA, PLBD1, PLCB2, PLEKHO2, PNPLA6, PPM1M, PPP1R18, PPP1R9B, PREX1, PRKCD, PRMT2IP, PROK2, PSAP,
PSTPIP1, PTAFR, PTPN6, R3HDM4, RAB43, RAB7B, RAC2, RAPGEF1, RARA, RASAL3, RASGRP2, RASGRP4, RASSF2, RASSF5, RELT, RGS14, RGS19, RHOG, RIN3, RNASET2, RNF166, RNPEPL1, RP11-120K18.3, RP11-206L10.2, RP11-34P13.15,
RP4-669L17.8, RPS6KA1, RXRA, S1PR4, SAP25, SASH3, SBNO2, SECTM1, SELPLG, SEMA4A, SEMA4D, SH3BP1, SH3BP2, SHKBP1, SIGLEC14, SIGLEC5, SIGLEC7, SIGLEC9, SIPA1, SIRPA, SIRPB1, SIRPB2, SLC11A1, SLC12A9, SLC15A3,
SLC43A2, SLC45A4, SLC46A2, SLC49A3, SLC6A6, SMAP2, STAB1, STAT5B, STAT6, STK40, STXBP2, SUN2, TBC1D10C, TBXAS1, TCIRG1, TFEB, TGFB1, THEMIS2, TLR2, TLR8, TMC6, TNFRSF10C, TNFRSF14, TNFRSF1B, TNFSF12,
TNFSF13, TOM1, TRAPPC14, TREM2, TWF2, TYK2, TYMP, TYROBP, UNC13D, USF2, VASP, VAV1, VSIR, WAS, WDTC1, WIPF1, XPO6, YPEL3, ZBTB7B, ZDHHC18, ZNF467, ZNF710, ZNF865, ZYX
